Organism: Bos taurus
Source: Gene Ontology annotations
Aspect: biological process
Evidence codes: IBA biological aspect of ancestor; IEA electronic annotation; ISS sequence or structural similarity

Genes annotated directly (2):
- SCN7A: involved in, IBA; IEA
- SCNN1A: involved in, ISS; IEA

Genes annotated directly: involved in, IEA (4):
EDNRA, SLC9B2, EDNRB, SCNN1B

Further genes annotated to more specific terms (14):
ATP12A, ATP1A1, ATP1A2, ATP1A3, ATP1B1, ATP1B2, ATP1B3, ATP4A, ATP4B, CHP1, SCNN1G, SLC8A1, SLC9A1, SLC9A3

GO term: sodium ion homeostasis
Any process involved in the maintenance of an internal steady state of sodium ions within an organism or cell.
Identifier: GO:0055078
Parent terms: is a monoatomic cation homeostasis; is a inorganic ion homeostasis
Child terms with annotated genes: intracellular sodium ion homeostasis (16); renal sodium excretion (1)
